tRNA wobble base lysidine biosynthesis
Dictyostelium discoideum, Gene Ontology annotations

The process in which the carbonyl of cytosine at position 34 of a tRNA is post-transcriptionally replaced by lysine.

Identifier: GO:0002136
Parent terms: is a tRNA wobble cytosine modification
Aspect: biological process
Evidence codes: IBA biological aspect of ancestor

Genes annotated directly (1):
- DDB_G0293548 (hypothetical protein): involved in, IBA
